# Neurofibromatosis type 2 ORPHA:637

Organism: Homo sapiens
Source: Enrichr library Orphanet Augmented 2021
Set type: genes associated with a disease
Resource: http://www.orphadata.org/

Genes (101):
RANGAP1, CIT, SACS, TULP4, ABCF2, RIMBP3C, DFFA, USP22, KIF7, ZSCAN20, ZC3H7B, KPNA6, H3C2, SYNC, H2BC14, DCBLD2, BLID, H4C1, LARP6, ULBP3, KLHL11, GPC1, FBXL18, EIF4G1, P3H4,
GTF3C1, ABL2, SH2D5, FRMD5, H2BC13, CSPG4P11, CASTOR2, GNL3L, NOL9, MTCL1, H4C2, URB1, GJC1, H2AC21, PRKDC, POLR1A, MAP4, H2AC12, PDCD11, H4C5, TMEM201, HDLBP, H3C1, CBX6, GOLGA3,
POLR3A, LMNB2, MTOR, NF2, SLC35F6, AFG2A, H4C4, DYNC1H1, NCS1, H3C14, H2AC7, FOXD1, MICALL1, CLPB, CHST3, ZHX3, H2AC4, PTPN11, MAPK12, H3C13, THOC5, POMK, HUWE1, H4C3, H3C15,
ANLN, TTL, TXLNA, EMC1, H2AC14, ZNF460, TUBB3, NUP155, AHNAK2, H2AC20, LETM1, AC093724, ERCC2, POLR1G, CCNF, PTPN14, TOR1AIP2, TCAF1P1, MYBBP1A, H1-4, POLR3H, ACACA, RPTOR, PLLP, GPR176,
FOXK1
